# Liver Failure, Acute

Organism: Homo sapiens
Source: DisGeNET, curated associations
Class: Disease or Syndrome

Associated genes (24):
- TNF (tumor necrosis factor): score 0.60; CTD; 1 papers
- ATP7B (ATPase copper transporting beta): score 0.44; CTD; 1 papers
- HGF (hepatocyte growth factor): score 0.37; CTD; 1 papers
- FAS (Fas cell surface death receptor): score 0.35; CTD; 1 papers
- ALB (albumin): score 0.34; CTD; 2 papers
- GC (GC vitamin D binding protein): score 0.33; CTD; 2 papers
- IL1RN (interleukin 1 receptor antagonist): score 0.33; CTD; 1 papers
- GFER (growth factor, augmenter of liver regeneration): score 0.32; CTD; 1 papers
- KRT8 (keratin 8): score 0.32; CTD; 1 papers
- KRT18 (keratin 18): score 0.32; CTD; 1 papers
- MAPK8 (mitogen-activated protein kinase 8): score 0.32; CTD; 1 papers
- FASLG (Fas ligand): score 0.31; CTD; 1 papers
- SERPINC1 (serpin family C member 1): score 0.31; CTD; 1 papers
- CSF3 (colony stimulating factor 3): score 0.31; CTD; 1 papers
- ALDOB (aldolase, fructose-bisphosphate B): score 0.30; GENOMICS_ENGLAND; 0 papers
- CAST (calpastatin): score 0.30; CTD; 1 papers
- CD74 (CD74 molecule): score 0.30; CTD; 1 papers
- INHBA (inhibin subunit beta A): score 0.30; CTD; 1 papers
- INS (insulin): score 0.30; CTD; 1 papers
- POMC (proopiomelanocortin): score 0.30; CTD; 1 papers
- SCO1 (synthesis of cytochrome C oxidase 1): score 0.30; CTD; 1 papers
- GPNMB (glycoprotein nmb): score 0.30; CTD; 1 papers
- FST (follistatin): score 0.30; CTD; 1 papers
- PANX1 (pannexin 1): score 0.30; CTD; 1 papers

UMLS: C0162557
